# fibroma

Organism: Rattus norvegicus
Source: Rat Genome Database disease ontology annotations
Evidence codes: IMP mutant phenotype; ISO sequence orthology

A connective tissue benign neoplasm composed of fibrous or connective tissues that derives from mesenchymal tissue.

Genes annotated directly (5):
- Antxr2 (ANTXR cell adhesion molecule 2): ISO from CTD PMID:12973667 | susceptibility, ISO PMID:14508707
- Brf1 (BRF1 general transcription factor IIIB subunit): IMP PMID:18456653
- Ehmt1 (euchromatic histone lysine methyltransferase 1): ISO from ClinVar PMID:25741868
- Gnas (GNAS complex locus): ISO from ClinVar PMID:11784876
- Grm1 (glutamate metabotropic receptor 1): ISO from CTD PMID:24658000

Further genes annotated to more specific terms (28):
Irs1 Chek2 Col4a1 Hmga2 Med12 Tnf Nuak1 Col6a3 Tnrc6b Pdgfra Kras Fh Bet1l Stat6 Apc Ctnnb1 Dapk1 Ntm Gstm5l Tsc2 Serpine1 Col4a2 Ada Men1 Bcl2l1
Cdc73 Ccn2 Nab2

Identifier: DOID:0050871
Synonyms: fibromas; fibromatoses; fibromatosis; Fibromyxoma; fibromyxomas; myxofibroma
Parent terms: is a connective tissue benign neoplasm; is a Fibrous Tissue Neoplasms
Child terms with annotated genes: uterine fibroid (18); ossifying fibroma (2); Hyperparathyroidism 2 (1); Solitary Fibrous Tumors (2); Aggressive Fibromatosis (5); Abdominal Fibromatosis (1); Multiple Polyps and Recurrent Inflammatory Fibroid, Gastrointestinal (1)
